GAR transformylase (GART)
Therapeutic Target Database, clinical trial target

Gene: GART
Synonyms: Phosphoribosylglycinamide formyltransferase; 5'-phosphoribosylglycinamide transformylase; GART
EC number: EC 2.1.2.2
Function: A folate-dependent enzyme, essential  for the de novo purine synthesis pathway.

Drugs by highest clinical status
Phase 1: AG2034 (modulator)
Investigative: DDATHF (modulator)
